HIV viraemia
Homo sapiens, DisGeNET, all sources

UMLS: C4087436
Class: Disease or Syndrome

Score below 0.1, mostly text-mined (32):
AGRP ARTN CD38 IL2 IMPACT ALB FAS CD9 CDK9 CCR5 CCR7 CST3 HLA-A HLA-B HLA-DRB1 IFNA14 IFNG IGHG3 IL10 IL18 NR4A2 OTC PDCD1 TMED2 TPPP
CHP1 DISC1 CSRNP1 RBM45 NRSN1 ERVK-7 H3P19
